LMO1 (LIM domain only 1) (part 2 of 3)
Homo sapiens, TFLink, small- and large-scale evidence

Targets, continued:
GSKIP, GSN, GSPT1, GSPT2, GSR, GSS, GSTA4, GSTK1, GSTM2, GSTM3, GSTM4, GTF2A1, GTF2A2, GTF2B, GTF2E1, GTF2E2, GTF2F1, GTF2H3, GTF2H4, GTF2H5, GTF2I, GTF3A, GTF3C1, GTF3C2, GTF3C3,
GTF3C6, GTPBP2, GTPBP3, GTPBP4, GTSF1, GUCD1, GUF1, GUK1, GUSB, GVQW3, GXYLT1, GXYLT2, GYG1, GYPC, GYS1, GZMA, H1-0, H1-2, H1-3, H1-4, H2AC11, H2AC12, H2AC20, H2AC21, H2AC4,
H2AC6, H2AC7, H2AX, H2AZ2, H2BC11, H2BC12, H2BC13, H2BC17, H2BC18, H2BC21, H2BC4, H2BC5, H3-3A, H3C1, H3C15, H4C1, H6PD, HABP2, HABP4, HACD1, HACD4, HACE1, HACL1, HADH, HADHA,
HADHB, HAGHL, HARBI1, HARS1, HARS2, HASPIN, HAT1, HAUS1, HAUS2, HAUS4, HAUS5, HAUS6, HAVCR2, HAX1, HBD, HBP1, HBS1L, HCFC1R1, HCFC2, HCN3, HCST, HDAC1, HDAC10, HDAC11, HDAC2,
HDAC3, HDAC4, HDAC5, HDAC7, HDAC8, HDAC9, HDDC3, HDGF, HDHD2, HDHD3, HDHD5, HDIP1, HDLBP, HEATR1, HEATR3, HEATR5A, HEBP1, HEBP2, HECA, HECTD1, HECTD2, HECTD4, HEG1, HELB, HELLS,
HELQ, HELZ2, HEMGN, HEMK1, HEMK2, HENMT1, HERC1, HERC3, HERC4, HERC5, HERPUD1, HES4, HES6, HEXA, HEXB, HEXD, HEXIM1, HEY1, HEY2, HFE, HGD, HGH1, HGS, HGSNAT, HHAT,
HHEX, HHIP, HHLA1, HIBADH, HIBCH, HIC1, HID1, HIF1A, HIF1AN, HIGD1A, HIGD2B, HIKESHI, HINFP, HINT1, HINT2, HINT3, HIP1, HIPK1, HIRA, HIRIP3, HIVEP1, HIVEP3, HJURP, HK2, HLA-A,
HLA-B, HLA-C, HLA-DMA, HLCS, HLTF, HM13, HMBOX1, HMBS, HMCES, HMG20A, HMG20B, HMGB1, HMGCL, HMGCR, HMGN1, HMGN2, HMGXB3, HMGXB4, HMOX2, HMX2, HMX3, HNRNPA0, HNRNPA1, HNRNPA2B1, HNRNPA3,
HNRNPD, HNRNPF, HNRNPH1, HNRNPH3, HNRNPL, HNRNPLL, HNRNPM, HNRNPR, HNRNPU, HNRNPUL1, HNRNPUL2, HNRNPUL2-BSCL2, HOMER1, HOMER2, HOMER3, HOOK2, HOOK3, HOXA1, HOXA6, HOXC10, HP1BP3, HPCAL1, HPF1, HPRT1, HPS1,
HPS3, HPS4, HPS6, HPX, HRAS, HRH1, HRH3, HS1BP3, HS2ST1, HS3ST3B1, HS6ST1, HSBP1, HSD11B1, HSD11B1L, HSD17B10, HSD17B6, HSD17B8, HSF1, HSF2BP, HSH2D, HSP90AA1, HSP90B1, HSPA14, HSPA1A, HSPA1B,
HSPA2, HSPA4, HSPA5, HSPA8, HSPA9, HSPB1, HSPB9, HSPBAP1, HSPBP1, HSPD1, HSPE1, HSPE1-MOB4, HSPG2, HSPH1, HTATSF1, HTR2B, HTR5A, HTT, HUNK, HUS1, HUWE1, HVCN1, HYAL2, HYAL3, HYCC1,
HYCC2, HYDIN, HYKK, HYLS1, HYOU1, HYPK, IAH1, IARS1, IARS2, IBA57, ICA1L, ICAM1, ICAM2, ICAM3, ICAM4, ICE2, ICMT, ICOS, ID1, ID3, IDE, IDH1, IDH2, IDH3A, IDH3B,
IDH3G, IDS, IDUA, IER2, IER3, IER3IP1, IER5, IER5L, IFFO1, IFI16, IFI27L1, IFI27L2, IFI30, IFIH1, IFIT1, IFIT2, IFIT5, IFITM1, IFNAR2, IFNGR1, IFNGR2, IFRD1, IFRD2, IFT140, IFT172,
IFT22, IFT25, IFT38, IFT43, IFT46, IFT52, IFT54, IFT56, IFT57, IFT70A, IFT70B, IFT74, IFT81, IFT88, IGBP1, IGF1, IGF1R, IGF2BP3, IGFBP2, IGFBP7, IGFLR1, IGHMBP2, IGHV1-3, IGHV3-13, IGHV3-64,
IGHV3-7, IGLL1, IGLV11-55, IGSF11, IGSF22, IGSF8, IGSF9B, IKBIP, IKBKB, IKBKE, IKBKG, IKZF1, IKZF2, IKZF5, IL10, IL10RB, IL16, IL17RE, IL18RAP, IL1R1, IL1R2, IL1RAP, IL2, IL21R, IL23A,
IL2RA, IL2RB, IL2RG, IL32, IL5, IL5RA, IL6ST, IL7R, IL9R, ILDR1, ILF2, ILK, ILKAP, ILRUN, IMMP1L, IMMP2L, IMMT, IMP3, IMP4, IMPA1, IMPA2, IMPDH1, IMPDH2, INAFM1, INF2,
ING1, ING2, ING3, ING5, INIP, INKA1, INO80B, INO80B-WBP1, INO80C, INO80E, INPP4A, INPP5A, INPP5B, INPP5D, INPP5E, INPP5F, INPP5K, INPPL1, INSIG1, INSIG2, INSR, INTS1, INTS11, INTS13, INTS14,
INTS15, INTS2, INTS4, INTS5, INTS6, INTS6L, INTS9, IP6K1, IP6K2, IPO11, IPO13, IPO4, IPO5, IPO7, IPO9, IPPK, IQANK1, IQCB1, IQCC, IQCH, IQCK, IQGAP1, IQGAP2, IQSEC1, IQUB,
IRAK4, IREB2, IRF1, IRF2, IRF2BP1, IRF2BP2, IRF2BPL, IRF3, IRF7, IRF8, IRF9, IRGM, IRGQ, IRX3, IRX5, ISCA1, ISCA2, ISCU, ISG15, ISG20, ISL2, ISOC1, ISOC2, IST1, ISYNA1,
ITCH, ITFG1, ITFG2, ITGA2B, ITGA3, ITGA4, ITGA5, ITGA6, ITGA7, ITGAE, ITGAL, ITGAV, ITGB1, ITGB2, ITGB3BP, ITGB4, ITGB7, ITK, ITM2A, ITM2B, ITM2C, ITPA, ITPK1, ITPKA, ITPKB,
ITPKC, ITPR2, ITPR3, ITPRID2, ITPRIP, ITSN1, ITSN2, IVNS1ABP, IWS1, IZUMO4, JADE1, JADE2, JAG1, JAGN1, JAK1, JAK3, JAKMIP1, JAM3, JAML, JARID2, JAZF1, JKAMP, JMJD1C, JMJD7, JMJD8,
JMY, JOSD2, JPH1, JPT1, JPT2, JRK, JRKL, JSRP1, JUN, JUNB, JUND, KANK1, KANK2, KANSL1, KANSL1L, KANSL2, KANSL3, KANTR, KAT14, KAT2A, KAT2B, KAT6A, KAT6B, KAT7, KATNA1,
KATNAL1, KATNBL1, KATNIP, KBTBD11, KBTBD2, KBTBD4, KBTBD6, KBTBD7, KBTBD8, KCNA10, KCNA2, KCNA6, KCNAB2, KCNC3, KCNH1, KCNH2, KCNH3, KCNH6, KCNIP2, KCNIP3, KCNJ10, KCNJ4, KCNK1, KCNK17, KCNK5,
KCNMB4, KCNN3, KCNN4, KCTD10, KCTD13, KCTD14, KCTD17, KCTD18, KCTD19, KCTD2, KCTD20, KCTD5, KCTD6, KCTD9, KDELR1, KDELR2, KDM1A, KDM1B, KDM2A, KDM2B, KDM3A, KDM3B, KDM4A, KDM4C, KDM4D,
KDM5B, KDM5C, KDM7A, KDM8, KDSR, KEAP1, KGD4, KHDC1, KHDC4, KHDRBS3, KHK, KHNYN, KHSRP, KIAA0232, KIAA0319, KIAA0513, KIAA0753, KIAA0825, KIAA1143, KIAA1191, KIAA1328, KIAA1586, KIAA1671, KIAA1958, KIAA2013,
KICS2, KIDINS220, KIF11, KIF13B, KIF14, KIF15, KIF16B, KIF18B, KIF1B, KIF20A, KIF20B, KIF23, KIF26A, KIF27, KIF2C, KIF3A, KIF3B, KIF3C, KIF4A, KIF5B, KIF6, KIF7, KIF9, KIFAP3, KIFBP,
KIFC1, KIFC2, KIRREL2, KIZ, KLC1, KLC4, KLF10, KLF13, KLF16, KLF2, KLF4, KLF6, KLHDC1, KLHDC2, KLHDC4, KLHDC9, KLHL11, KLHL12, KLHL18, KLHL20, KLHL21, KLHL22, KLHL23, KLHL24, KLHL25,
KLHL26, KLHL27, KLHL29, KLHL3, KLHL36, KLHL6, KLHL7, KLK1, KLLN, KMO, KMT2A, KMT2C, KMT2E, KMT5A, KMT5C, KNCN, KNL1, KNOP1, KNSTRN, KNTC1, KPNA1, KPNA2, KPNA3, KPNA5, KPNB1,
KPTN, KRABD2, KRABD3, KRABD4, KRABD5, KRAS, KRCC1, KREMEN1, KRIT1, KRR1, KRT5, KRT77, KRT8, KRTAP12-3, KRTDAP, KSR1, KTI12, KTN1, KYAT1, L2HGDH, L3HYPDH, L3MBTL1, L3MBTL2, LACC1, LACTB,
LAGE3, LAIR1, LAIR2, LAMA2, LAMA3, LAMA5, LAMP1, LAMTOR3, LAMTOR4, LAMTOR5, LAP3, LAPTM4B, LAPTM5, LARP1, LARP1B, LARP4, LARP4B, LARP6, LARP7, LARS2, LAS1L, LAT, LATS1, LATS2, LAX1,
LBH, LBHD1, LBR, LCA5L, LCK, LCMT1, LCMT2, LCOR, LCORL, LCP1, LCP2, LDAF1, LDAH, LDB1, LDHA, LDHB, LDLR, LDLRAD4, LDLRAP1, LEF1, LEMD2, LEMD3, LENG1, LENG8, LEO1,
LEPR, LEPROT, LEPROTL1, LETM1, LETM2, LFNG, LGALS1, LGALS12, LGALS2, LGALS3BP, LGALS8, LGALS9, LGALS9C, LGALSL, LGMN, LGR6, LHFPL1, LHPP, LIAS, LIAT1, LIG1, LIG3, LIG4, LIMA1, LIMD1,
LIMD2, LIME1, LIMK1, LIMK2, LIMS1, LIMS2, LIN37, LIN54, LIN7B, LIN7C, LIN9, LINC02693, LINC02694, LINC03040, LINS1, LIPA, LIPC, LIPT1, LITAF, LIX1L, LLGL1, LLGL2, LLPH, LMAN1, LMAN2,
LMAN2L, LMBR1, LMBR1L, LMBRD2, LMF1, LMLN, LMNA, LMNB2, LMNTD2, LMO1, LMO4, LMTK2, LNP1, LNPEP, LNPK, LNX2, LOC441493, LOC730098, LONP1, LONP2, LOXL1, LOXL3, LOXL4, LPAR5, LPCAT1,
LPCAT4, LPGAT1, LPIN1, LPIN2, LPIN3, LPP, LPXN, LRATD2, LRBA, LRCH3, LRFN3, LRFN4, LRGUK, LRIG1, LRIG3, LRP1, LRP10, LRP4, LRP5, LRP5L, LRP6, LRP8, LRPAP1, LRPPRC, LRR1,
LRRC1, LRRC10B, LRRC14, LRRC20, LRRC23, LRRC27, LRRC28, LRRC34, LRRC36, LRRC37A3, LRRC37B, LRRC40, LRRC41, LRRC42, LRRC45, LRRC46, LRRC47, LRRC56, LRRC57, LRRC58, LRRC59, LRRC61, LRRC63, LRRC70, LRRC71,
LRRC74B, LRRC8A, LRRC8B, LRRC8C, LRRC8D, LRRC9, LRRCC1, LRRFIP1, LRRFIP2, LRSAM1, LRWD1, LSG1, LSM10, LSM14A, LSM14B, LSM2, LSM4, LSM5, LSM6, LSM7, LSM8, LSP1, LST1, LTA4H, LTB,
LTB4R, LTBP3, LTBP4, LTC4S, LTN1, LTO1, LTV1, LUC7L3, LUZP1, LY6E, LY9, LYAR, LYL1, LYPLA1, LYPLA2, LYPLAL1, LYRM1, LYRM2, LYRM7, LYSET, LYSMD1, LYSMD2, LYSMD3, LYSMD4, LYST,
LZIC, LZTFL1, LZTR1, LZTS1, LZTS2, LZTS3, MACF1, MACIR, MACO1, MAD1L1, MAD2L1BP, MADCAM1, MADD, MAEA, MAF1, MAFA, MAFB, MAFG, MAFK, MAGED1, MAGEH1, MAGI1, MAGOH, MAGOHB, MAIP1,
MAK, MAK16, MALSU1, MALT1, MAML1, MAML2, MAN1A1, MAN1A2, MAN1B1, MAN2A1, MAN2B1, MAN2B2, MAN2C1, MANBA, MANBAL, MANF, MAP1LC3B2, MAP1S, MAP2K1, MAP2K2, MAP2K4, MAP2K5, MAP3K11, MAP3K12, MAP3K14,
MAP3K2, MAP3K21, MAP3K3, MAP3K4, MAP3K7, MAP3K7CL, MAP3K8, MAP4, MAP4K1, MAP4K3, MAP4K5, MAP6D1, MAP7D3, MAPDA, MAPK1, MAPK11, MAPK14, MAPK1IP1L, MAPK6, MAPK8IP3, MAPK9, MAPKAP1, MAPKAPK2, MAPKAPK3, MAPKAPK5,
MAPKBP1, MAPRE2, MAPT, MARCHF10, MARCHF2, MARCHF3, MARCHF6, MARCHF8, MARK2, MARK3, MARK4, MARS1, MASP2, MAST1, MAST2, MAST3, MAST4, MASTL, MATCAP2, MATN1, MATR3, MAVS, MAZ, MB, MBD1,
MBD2, MBD3L1, MBD6, MBIP, MBNL1, MBNL2, MBOAT2, MBOAT7, MBP, MBTD1, MBTPS1, MBTPS2, MC1R, MC5R, MCCC1, MCCC2, MCEE, MCEMP1, MCF2L, MCF2L2, MCIDAS, MCM10, MCM3AP, MCM4, MCM5,
MCM6, MCM8, MCM9, MCMBP, MCOLN1, MCPH1, MCRIP1, MCRIP2, MCRS1, MCTP2, MCU, MCUB, MDC1, MDFI, MDH1B, MDH2, MDM2, MDM4, MDN1, MDP1, MEAK7, MECP2, MECR, MED1, MED10,
MED11, MED12, MED12L, MED13, MED13L, MED14, MED15, MED16, MED17, MED19, MED21, MED22, MED24, MED25, MED26, MED27, MED29, MED31, MED4, MED6, MED7, MED9, MEF2A, MEF2B, MEF2D,
MEGF8, MEGF9, MEI1, MELK, MELTF, MEN1, MERTK, MESD, MEST, METAP1, METAP1D, METAP2, METRNL, METTL1, METTL13, METTL14, METTL15, METTL16, METTL18, METTL21A, METTL22, METTL23, METTL25, METTL26, METTL27,
METTL2A, METTL2B, METTL6, METTL8, METTL9, MEX3A, MEX3B, MEX3C, MEX3D, MFAP1, MFAP3, MFAP3L, MFAP4, MFF, MFGE8, MFHAS1, MFN1, MFN2, MFNG, MFSD1, MFSD12, MFSD6, MFSD8, MGA, MGAT1,
MGAT2, MGAT3, MGAT4A, MGAT4B, MGAT5B, MGLL, MGMT, MGP, MGST3, MIA2, MIA3, MIB1, MIB2, MICAL1, MICAL2, MICAL3, MICALL1, MICALL2, MICB, MICOS10, MICOS10-NBL1, MICOS13, MICU3, MID1IP1, MIDEAS,
MIDN, MIEF1, MIEF2, MIEN1, MIF, MIF4GD, MIGA1, MIGA2, MIIP, MIMS2, MINDY1, MINDY3, MINK1, MINPP1, MIOS, MIPEP, MIR9-1HG, MIS12, MIS18A, MISO1, MITD1, MIX23, MKI67, MKKS, MKLN1,
MKNK1, MKNK2, MKRN2, MKRN3, MKS1, MLC1, MLEC, MLKL, MLLT1, MLLT10, MLLT3, MLLT6, MLX, MLXIP, MLYCD, MMAB, MMACHC, MMD, MMGT1, MMP11, MMS19, MMUT, MNAT1, MNMIP1, MNS1,
MNT, MOAP1, MOB1A, MOB1B, MOB3A, MOB3C, MOB4, MOCS1, MOCS2, MOCS3, MOGS, MOK, MON1A, MON1B, MON2, MORC2, MORC3, MORF4L1, MORN3, MORN4, MORN5, MOSMO, MOSPD1, MOSPD2, MOV10,
MPC1, MPC2, MPDU1, MPG, MPHOSPH10, MPHOSPH6, MPHOSPH8, MPHOSPH9, MPI, MPIG6B, MPND, MPP1, MPP2, MPPE1, MPRIP, MPV17, MPZ, MPZL1, MR1, MRFAP1, MRFAP1L1, MRGBP, MRGPRX2, MRM1, MRM2,
MRM3, MRNIP, MRO, MROH1, MROH6, MRPL1, MRPL10, MRPL11, MRPL12, MRPL13, MRPL14, MRPL16, MRPL17, MRPL18, MRPL2, MRPL20, MRPL21, MRPL22, MRPL24, MRPL27, MRPL28, MRPL3, MRPL30, MRPL32, MRPL33,
MRPL34, MRPL35, MRPL36, MRPL37, MRPL38, MRPL39, MRPL40, MRPL42, MRPL43, MRPL45, MRPL47, MRPL49, MRPL52, MRPL53, MRPL54, MRPL55, MRPL57, MRPL58, MRPL9, MRPS10, MRPS12, MRPS14, MRPS15, MRPS16, MRPS17,
MRPS18B, MRPS18C, MRPS21, MRPS22, MRPS23, MRPS24, MRPS25, MRPS27, MRPS28, MRPS30, MRPS31, MRPS34, MRPS35, MRPS6, MRPS7, MRPS9, MRRF, MRTFA, MRTFB, MRTO4, MS4A14, MS4A7, MSANTD4, MSH2, MSH5,
MSH6, MSI2, MSL1, MSL2, MSMP, MSRB1, MSRB2, MSS51, MST1, MSTO1, MT-CO1, MT-CYB, MT1X, MT2A, MTA1, MTA2, MTA3, MTBP, MTCH2, MTCL1, MTCL2, MTCP1, MTERF1, MTERF3, MTERF4,
MTF1, MTF2, MTFMT, MTFP1, MTFR1, MTFR2, MTG1, MTG2, MTHFD1, MTHFD1L, MTHFD2, MTHFD2L, MTHFR, MTHFS, MTHFSD, MTIF2, MTIF3, MTLN, MTM1, MTMR1, MTMR10, MTMR14, MTMR2, MTMR3, MTMR4,
MTMR9, MTNAP1, MTO1, MTOR, MTPAP, MTPN, MTR, MTRES1, MTREX, MTRF1L, MTRFR, MTRR, MTSS1, MTSS2, MTTP, MTURN, MTUS1, MTX1, MUL1, MUS81, MUTYH, MVB12A, MVB12B, MVK, MX2,
MXD4, MXI1, MXRA8, MYADM, MYB, MYBBP1A, MYBL1, MYBL2, MYBPHL, MYC, MYCBP, MYCBP2, MYCBPAP, MYCL, MYD88, MYDGF, MYEF2, MYG1, MYH10, MYH9, MYL12A, MYL4, MYL6, MYL6B, MYLIP,
MYLK, MYMK, MYNN, MYO18A, MYO1A, MYO1B, MYO1C, MYO1D, MYO1G, MYO5B, MYO7B, MYO9B, MYOM2, MYORG, MYPOP, MYRF, MYRIP, MYSM1, MZB1, MZT1, MZT2A, MZT2B, N4BP1, N4BP2, N4BP2L1,
N4BP2L2, NAA10, NAA16, NAA20, NAA30, NAA40, NAA50, NAA60, NAA80, NABP1, NABP2, NACA, NACC1, NADK, NADK2, NADSYN1, NAE1, NAGA, NAGK, NAGLU, NAGPA, NAIF1, NANOS1, NANS, NAP1L1,
NAP1L4, NAPB, NAPEPLD, NAPG, NAPRT, NARF, NARS1, NARS2, NASP, NAT1, NAT10, NAT14, NAT9, NAXE, NBEA, NBEAL1, NBEAL2, NBPF1, NBPF12, NBR1, NCAPD3, NCAPG2, NCBP1, NCBP2, NCBP2AS2,
NCBP3, NCCRP1, NCEH1, NCKAP1L, NCKAP5L, NCLN, NCOA1, NCOA2, NCOA3, NCOA4, NCOA5, NCOA6, NCOA7, NCOR1, NCOR2, NCSTN, NDC1, NDE1, NDEL1, NDFIP1, NDFIP2, NDRG1, NDRG2, NDRG3, NDST2,
NDUFA10, NDUFA11, NDUFA12, NDUFA13, NDUFA3, NDUFA6, NDUFA7, NDUFA8, NDUFA9, NDUFAB1, NDUFAF1, NDUFAF2, NDUFAF4, NDUFAF5, NDUFAF6, NDUFAF7, NDUFAF8, NDUFB1, NDUFB10, NDUFB11, NDUFB2, NDUFB3, NDUFB4, NDUFB5, NDUFB6,
NDUFB7, NDUFB8, NDUFB9, NDUFC1, NDUFC2, NDUFC2-KCTD14, NDUFS2, NDUFS3, NDUFS5, NDUFS6, NDUFV1, NDUFV2, NDUFV3, NECAB3, NECAP1, NECAP2, NECTIN1, NECTIN2, NEDD8, NEDD8-MDP1, NEDD9, NEIL1, NEIL2, NEK1, NEK10,
NEK11, NEK2, NEK4, NEK5, NEK9, NELFA, NELFB, NELFCD, NELFE, NEMF, NEMP1, NENF, NET1, NETO2, NEU1, NEU3, NEURL1, NEURL1B, NEURL2, NEURL4, NFAT5, NFATC1, NFATC2, NFATC2IP, NFATC4,
NFE2, NFE2L2, NFE2L3, NFIA, NFIC, NFIL3, NFIX, NFKB2, NFKBIA, NFKBIB, NFKBID, NFKBIE, NFKBIL1, NFRKB, NFS1, NFU1, NFX1, NFXL1, NFYA, NGDN, NGFR, NGLY1, NHEJ1, NHERF1, NHERF2,
NHLRC2, NHLRC3, NHLRC4, NHP2, NIBAN2, NIBAN3, NICN1, NICOL1, NID2, NIN, NINJ1, NINL, NIP7, NIPA1, NIPA2, NIPAL2, NIPAL3, NIPBL, NIPSNAP1, NIPSNAP2, NIPSNAP3A, NISCH, NIT1, NIT2, NKAIN4,
NKAP, NKAPD1, NKD1, NKG7, NKIRAS1, NKIRAS2, NKRF, NKTR, NKX2-2, NKX3-1, NLE1, NLGN2, NLK, NLRC3, NLRC5, NLRP1, NLRP3, NLRX1, NME1, NME2, NME6, NME7, NME9, NMNAT1, NMRAL1,
NMT1, NMT2, NOA1, NOAZFP, NOB1, NOC2L, NOC3L, NOC4L, NOCT, NOL10, NOL11, NOL12, NOL3, NOL4L, NOL6, NOL7, NOL8, NOL9, NOLC1, NOM1, NOP10, NOP14, NOP2, NOP53, NOP56,
NOP58, NOP9, NOPCHAP1, NOSIP, NOTCH1, NOXO1, NPAS2, NPAT, NPC1, NPC2, NPEPPS, NPHP1, NPHP3, NPHP4, NPIPB2, NPLOC4, NPM1, NPM2, NPM3, NPPB, NPRL2, NPRL3, NPTN, NPTX1, NPW,
NPY, NQO1, NQO2, NR1D1, NR1D2, NR1H2, NR1H3, NR2C1, NR2C2AP, NR2F2, NR3C1, NR3C2, NR4A1, NR6A1, NRAS, NRBP1, NRBP2, NRDC, NRDE2, NRF1, NRM, NRN1, NSA2, NSD1, NSD2,
NSD3, NSDHL, NSFL1C, NSL1, NSMCE1, NSMCE2, NSMCE3, NSMF, NSRP1, NSUN2, NSUN4, NSUN5, NSUN6, NT5C, NT5C2, NT5C3A, NT5C3B, NT5DC1, NT5DC2, NT5DC3, NT5E, NT5M, NTAN1, NTHL1, NTMT1,
NTN1, NTNG2, NTRK1, NTRK3, NUB1, NUBPL, NUCB1, NUCB2, NUCLEOLIN, NUDC, NUDCD3, NUDT1, NUDT14, NUDT16L1, NUDT17, NUDT18, NUDT21, NUDT3, NUDT4, NUDT4B, NUDT5, NUDT6, NUDT7, NUDT8, NUDT9,
NUF2, NUFIP1, NUFIP2, NUMA1, NUMB, NUMBL, NUP107, NUP133, NUP153, NUP155, NUP188, NUP205, NUP210, NUP214, NUP35, NUP37, NUP42, NUP43, NUP54, NUP58, NUP85, NUP93, NUP98, NUS1, NUSAP1,
NUTM1, NXF1, NXN, NXNL2, NXPE3, NXT1, NXT2, NYAP1, OAF, OARD1, OAS2, OAT, OAZ1, OAZ2, OAZ3, OBI1, OCA2, OCEL1, OCIAD2, ODAD1, ODAD3, ODAD4, ODC1, ODF2, ODF2L,
ODR4, OFD1, OGA, OGDH, OGFOD1, OGFOD2, OGFOD3, OGFR, OGG1, OGT, OIP5, OLA1, OLFM2, OMA1, ONECUT1, ONECUT2, OOEP, OPA1, OPA3, OPLAH, OPN3, OPTN, OR10T2, OR4K15, ORAI2,
ORC1, ORC2, ORC3, ORC5, ORMDL3, OSBP2, OSBPL11, OSBPL3, OSBPL5, OSBPL6, OSBPL7, OSBPL8, OSBPL9, OSCAR, OSCP1, OSER1, OSGEPL1, OSGIN2, OSM, OSR2, OST4, OSTC, OTUB1, OTUD1, OTUD3,
OTUD4, OTUD5, OTUD7A, OTULIN, OTX1, OVCA2, OXA1L, OXLD1, OXNAD1, OXR1, OXSM, OXSR1, OXT, P2RX1, P2RX5, P2RY10, P2RY11, P2RY14, P2RY8, P3H1, P3H3, P3H4, P4HA2, P4HA3, P4HB,
PAAF1, PAAT, PABIR1, PABPC1, PABPC1L, PABPC4, PACC1, PACRG, PACRGL, PACS1, PACS2, PACSIN1, PACSIN2, PAF1, PAFAH1B2, PAFAH1B3, PAG1, PAIP1, PAIP2, PAIP2B, PAK1, PAK4, PALB2, PALD1, PALM2AKAP2,
PALS1, PALS2, PAM16, PAN2, PAN3, PANK2, PANK3, PANO1, PAOX, PAPOLG, PAPSS1, PAQR3, PAQR4, PARD3, PARD6A, PARG, PARK7, PARL, PARN, PARP1, PARP10, PARP12, PARP14, PARP16, PARP2,
PARP3, PARP4, PARPBP, PARS2, PARVG, PASK, PATL2, PATZ1, PAWR, PAX9, PAXIP1, PAXX, PBK, PBRM1, PBX2, PBX3, PBX4, PBXIP1, PCBD1, PCBP2, PCBP3, PCBP4, PCCA, PCCB, PCDH9,
PCED1A, PCED1B, PCGF3, PCGF5, PCIF1, PCLAF, PCM1, PCMT1, PCMTD1, PCNA, PCNT, PCNX1, PCNX2, PCOLCE, PCSK4, PCSK5, PCSK6, PCSK7, PCTP, PCYOX1, PCYOX1L, PCYT1A, PCYT1B, PDAP1, PDCD10,
PDCD11, PDCD2L, PDCD4, PDCD5, PDCD6, PDCD6IP, PDCD7, PDCL, PDE10A, PDE12, PDE2A, PDE3B, PDE4B, PDE4D, PDE6B, PDE6D, PDE7A, PDE8A, PDF, PDHA1, PDHB, PDHX, PDIA3, PDIA5, PDIA6,
PDIK1L, PDK1, PDK2, PDLIM1, PDLIM2, PDLIM5, PDLIM7, PDP1, PDP2, PDPK1, PDRG1, PDS5A, PDS5B, PDSS2, PDXDC1, PDXK, PDZD11, PDZD7, PDZD8, PEA15, PEAK1, PECAM1, PECR, PEDS1, PEDS1-UBE2V1,
PELI1, PELI2, PELI3, PELP1, PEMT, PEPD, PER1, PER2, PES1, PET100, PET117, PEX1, PEX10, PEX11B, PEX11G, PEX12, PEX14, PEX16, PEX19, PEX5, PEX5L, PEX6, PFAS, PFDN1, PFDN2,
PFDN5, PFDN6, PFKFB2, PFKFB3, PFKL, PFKP, PFN2, PGAM1, PGAM5, PGAP1, PGAP2, PGAP4, PGAP6, PGBD1, PGBD2, PGBD3, PGBD4, PGD, PGGT1B, PGK1, PGM1, PGM2, PGM2L1, PGM3, PGP,
PGRMC1, PGS1, PHAF1, PHAX, PHB1, PHB2, PHC2, PHC3, PHF1, PHF10, PHF12, PHF13, PHF14, PHF19, PHF20, PHF20L1, PHF23, PHF5A, PHF6, PHF7, PHIP, PHKA2, PHKB, PHKG2, PHLDA3,
PHLDB1, PHLDB3, PHLPP1, PHLPP2, PHOSPHO1, PHOSPHO2, PHRF1, PHTF2, PHYH, PHYHIP, PI16, PI4K2A, PI4K2B, PI4KA, PI4KB, PIAS1, PIAS3, PIBF1, PICALM, PICK1, PIDD1, PIERCE2, PIEZO1, PIF1, PIGB,
PIGBOS1, PIGC, PIGF, PIGG, PIGH, PIGK, PIGL, PIGM, PIGN, PIGQ, PIGS, PIGT, PIGU, PIGZ, PIH1D1, PIH1D2, PIK3AP1, PIK3C2A, PIK3C2B, PIK3CA, PIK3CD, PIK3CG, PIK3IP1, PIK3R1, PIK3R2,
PIK3R4, PIK3R5, PILRA, PILRB, PIM1, PIM2, PIM3, PIMREG, PINK1, PINLYP, PINX1, PIP4K2A, PIP4K2B, PIP4K2C, PIP4P1, PIP4P2, PIP5K1A, PIP5K1C, PIP5KL1, PIPOX, PISD, PITHD1, PITPNA, PITPNB, PITPNC1,
PITPNM1, PITPNM2, PITPNM3, PITRM1, PITX1, PJA2, PJVK, PKD1, PKD2, PKD2L2, PKIA, PKIB, PKIG, PKM, PKMYT1, PKN1, PKNOX2, PLA2G12A, PLA2G15, PLA2G1B, PLA2G4B, PLA2G6, PLAA, PLAAT5, PLAC8,
PLAG1, PLAGL1, PLAU, PLBD2, PLCB1, PLCB2, PLCB3, PLCD1, PLCD3, PLCG2, PLCL2, PLCXD1, PLCXD2, PLD2, PLD3, PLEC, PLEKHA1, PLEKHA2, PLEKHA4, PLEKHA7, PLEKHA8, PLEKHB1, PLEKHF1, PLEKHF2, PLEKHG3,
PLEKHG4, PLEKHG4B, PLEKHG5, PLEKHG6, PLEKHH1, PLEKHH3, PLEKHM1, PLEKHM2, PLEKHO2, PLGRKT, PLIN3, PLK1, PLK2, PLK4, PLOD1, PLOD3, PLP2, PLPBP, PLPP5, PLPP6, PLPPR2, PLRG1, PLS1, PLSCR1, PLSCR2,
PLSCR3, PLXNB1, PLXNB2, PLXND1, PMAIP1, PMEL, PMEPA1, PMF1, PML, PMM1, PMM2, PMPCA, PMPCB, PNKD, PNKP, PNMA1, PNMA2, PNP, PNPLA3, PNPLA6, PNPLA8, PNPO, PNPT1, PNRC1, PNRC2,
POC1A, PODXL, POFUT1, POFUT2, POGK, POLA2, POLB, POLD1, POLD2, POLD3, POLD4, POLDIP2, POLE, POLE2, POLE3, POLG, POLK, POLM, POLQ, POLR1A, POLR1B, POLR1C, POLR1D, POLR1E, POLR1F,
POLR1G, POLR1H, POLR2A, POLR2B, POLR2C, POLR2D, POLR2E, POLR2F, POLR2G, POLR2H, POLR2J, POLR2J3, POLR2K, POLR2L, POLR2M, POLR3A, POLR3B, POLR3C, POLR3D, POLR3E, POLR3F, POLR3H, POLR3K, POLRMT, POM121,
POM121C, POMGNT1, POMGNT2, POMP, POMT1, POP4, POP7, POR, POU2AF1, POU2F1, POU2F2, POU3F1, POU3F2, POU4F1, PPA1, PPARA, PPARD, PPARGC1B, PPCDC, PPCS, PPDPF, PPEF1, PPFIA1, PPFIA3, PPFIA4,
PPFIBP1, PPFIBP2, PPHLN1, PPID, PPIF, PPIG, PPIH, PPIL1, PPIL4, PPIL6, PPIP5K2, PPM1A, PPM1B, PPM1F, PPM1G, PPM1K, PPM1L, PPM1N, PPOX, PPP1CA, PPP1CB, PPP1R10, PPP1R12A, PPP1R12B, PPP1R13B,
PPP1R13L, PPP1R15A, PPP1R15B, PPP1R16A, PPP1R16B, PPP1R2, PPP1R37, PPP1R3D, PPP1R3E, PPP1R7, PPP1R8, PPP2CA, PPP2CB, PPP2R1A, PPP2R1B, PPP2R2A, PPP2R2D, PPP2R3A, PPP2R3B, PPP2R3C, PPP2R5B, PPP2R5C, PPP2R5D, PPP2R5E, PPP3CA,
PPP3CC, PPP3R1, PPP4C, PPP4R2, PPP4R3B, PPP4R4, PPP5C, PPP5D1P, PPP6C, PPP6R1, PPP6R2, PPP6R3, PPT1, PPT2, PPWD1, PQBP1, PRADC1, PRAF2, PRAG1, PRAME, PRC1, PRCC, PRCP, PRDM1, PRDM2,
PRDM4, PRDX1, PRDX2, PRDX3, PRDX4, PRDX5, PREB, PRELID1, PREX1, PRF1, PRH1, PRICKLE3, PRICKLE4, PRIM1, PRIM2, PRKAB1, PRKACA, PRKACB, PRKAG1, PRKAG2, PRKAR1A, PRKAR2B, PRKCA, PRKCB, PRKCD,
PRKCE, PRKCH, PRKCSH, PRKCZ, PRKD2, PRKDC, PRKN, PRKRA, PRKRIP1, PRLR, PRMT1, PRMT2IP, PRMT3, PRMT6, PRMT7, PRMT9, PRNP, PROCA1, PROKR1, PRORP, PROSER1, PROSER2, PROX1, PRP4K, PRPF18,
PRPF19, PRPF3, PRPF31, PRPF38A, PRPF38B, PRPF39, PRPF4, PRPF40A, PRPF40B, PRPF6, PRPF8, PRPS2, PRPSAP1, PRPSAP2, PRR11, PRR13, PRR14L, PRR29, PRR3, PRR36, PRR4, PRR5, PRR5-ARHGAP8, PRR5L, PRR7,
PRR9, PRRC1, PRRC2B, PRRC2C, PRRG2, PRRT1, PRSS2, PRSS27, PRSS3, PRTFDC1, PRUNE1, PRX, PRXL2A, PRXL2B, PSAP, PSAT1, PSCA, PSD, PSD4, PSEN1, PSEN2, PSENEN, PSIP1, PSMA1, PSMA2,
PSMA4, PSMA5, PSMA6, PSMB1, PSMB10, PSMB3, PSMB4, PSMB7, PSMB8, PSMC1, PSMC2, PSMC3, PSMC3IP, PSMC6, PSMD10, PSMD11, PSMD12, PSMD13, PSMD14, PSMD2, PSMD4, PSMD5, PSMD7, PSME1, PSME2,
PSME3, PSME4, PSMF1, PSMG3, PSMG4, PSORS1C1, PSPC1, PSPH, PSRC1, PSTK, PSTPIP1, PTAR1, PTBP1, PTCD1, PTCD2, PTCD3, PTCH1, PTCRA, PTDSS1, PTDSS2, PTEN, PTER, PTGDR2, PTGER4, PTGES2,
PTGES3, PTGES3L, PTGFRN, PTGR1, PTGR2, PTGR3, PTK2, PTK2B, PTK6, PTK7, PTMA, PTMS, PTOV1, PTP4A1, PTP4A3, PTPDC1, PTPN1, PTPN11, PTPN12, PTPN18, PTPN2, PTPN22, PTPN23, PTPN4, PTPN6,
PTPN7, PTPN9, PTPRA, PTPRC, PTPRCAP, PTPRE, PTPRF, PTPRG, PTPRK, PTPRN, PTPRS, PTPRU, PTRH1, PTRH2, PTRHD1, PTS, PTTG1, PTTG1IP, PUF60, PUM1, PUM3, PURA, PUS1, PUS10, PUS3,
PUS7, PUS7L, PUSL1, PWP1, PWWP2A, PXDN, PXMP2, PXMP4, PXN, PXT1, PXYLP1, PYCR1, PYCR2, PYCR3, PYGB, PYGO2, PYHIN1, PYM1, PYROXD1, PYROXD2, QARS1, QKI, QPCTL, QRICH1, QSER1,
QTMAN, QTRT2, R3HCC1, R3HCC1L, R3HDM1, R3HDM2, R3HDM4, RAB11A, RAB11FIP1, RAB11FIP5, RAB12, RAB13, RAB15, RAB1B, RAB21, RAB22A, RAB23, RAB24, RAB26, RAB27A, RAB28, RAB29, RAB30, RAB33A, RAB3A,
RAB3D, RAB3GAP1, RAB3IP, RAB40B, RAB40C, RAB43, RAB44, RAB4A, RAB4B, RAB5B, RAB5C, RAB5IF, RAB7A, RAB8A, RAB9A, RABEP2, RABEPK, RABGAP1, RABGAP1L, RABGEF1, RABGGTA, RABGGTB, RABIF, RABL3, RABL6,
RAC1, RAC2, RAC3, RACK1, RAD1, RAD17, RAD18, RAD23A, RAD23B, RAD50, RAD51B, RAD51C, RAD52, RAD54B, RAD54L, RAD9A, RADIL, RAE1, RAET1E, RAF1, RAG1, RAG2, RAI1, RALA, RALGAPA1,
RALGAPA2, RALGDS, RALGPS1, RALGPS2, RALY, RAMAC, RAN, RANBP1, RANBP10, RANBP2, RANBP3, RANBP6, RANGRF, RAP1A, RAP1GAP, RAP1GAP2, RAP1GDS1, RAP2B, RAPGEF3, RAPGEF6, RARA, RARG, RARS1, RARS2, RASA1,
RASA3, RASAL1, RASAL3, RASD1, RASD2, RASGRP2, RASGRP3, RASGRP4, RASIP1, RASL10B, RASSF1, RASSF2, RASSF3, RASSF4, RASSF5, RASSF7, RAVER1, RAVER2, RB1, RB1CC1, RBAK, RBAK-RBAKDN, RBBP5, RBBP6, RBBP9,
RBCK1, RBFA, RBIS, RBL1, RBM10, RBM12, RBM12B, RBM15, RBM15B, RBM17, RBM18, RBM19, RBM20, RBM22, RBM23, RBM25, RBM26, RBM27, RBM28, RBM34, RBM39, RBM4, RBM42, RBM48, RBM4B,
RBM5, RBM6, RBM7, RBMS1, RBMS2, RBMX, RBMX2, RBP5, RBPJ, RBSN, RBX1, RC3H1, RC3H2, RCAN1, RCAN3, RCBTB1, RCBTB2, RCC1, RCC2, RCCD1, RCE1, RCHY1, RCL1, RCN2, RCOR2
